Disease: Atypical glycine encephalopathy
Species: Homo sapiens
Database: Orphanet rare diseases and associated genes
Description: A rare form of glycine encephalopathy presenting disease onset or clinical manifestations that differ from neonatal or infantile glycine encephalopathy.
Identifier: ORPHA:289863
Parent terms: is a Glycine encephalopathy

Associated genes (4):
- AMT (aminomethyltransferase): disease-causing germline mutation(s) (loss of function), PMID:20301531
- GCSH (glycine cleavage system protein H): disease-causing germline mutation(s), PMID:20301531
- GLDC (glycine decarboxylase): disease-causing germline mutation(s), PMID:20301531
- SLC6A9 (solute carrier family 6 member 9): disease-causing germline mutation(s), PMID:27773429
